# P2Y Receptors R-HSA-417957

Organism: Homo sapiens
Source: Enrichr library Reactome 2022
Set type: genes taking part in a curated pathway
Resource: https://reactome.org/download-data

Genes (12):
P2RY1 P2RY14 P2RY4 P2RY2 P2RY13 PPAN-P2RY11 P2RY10 P2RY6 LPAR6 P2RY12 GPR17 LPAR4
